# somatic stem cell division

Organism: Sus scrofa
Source: Gene Ontology annotations
Aspect: biological process
Evidence codes: ISS sequence or structural similarity

The self-renewing division of a somatic stem cell, a stem cell that can give rise to cell types of the body other than those of the germ-line.

Genes annotated directly (1):
- TGFB2 (transforming growth factor beta 2): involved in, ISS

Identifier: GO:0048103
Synonyms: somatic stem cell renewal
Parent terms: is a stem cell division
